Organism: Mus musculus
Source: Gene Ontology annotations
Aspect: biological process
Evidence codes: IGI genetic interaction

Genes annotated directly (1):
- Gli2 (GLI-Kruppel family member GLI2): acts upstream of or within, IGI with Gli3 (part of spinal cord motor neuron cell fate specification; occurs in motor neuron; occurs in future spinal cord) PMID:15215207

GO term: smoothened signaling pathway involved in spinal cord motor neuron cell fate specification
The series of molecular signals initiated by binding of a ligand to the transmembrane receptor smoothened in a precursor cell in the spinal cord that contributes to the process of a precursor cell becoming capable of differentiating autonomously into a motor neuron in an environment that is neutral with respect to the developmental pathway.
Identifier: GO:0021776
Synonyms: hedgehog signaling pathway involved in spinal cord motor neuron cell fate specification; hh signaling pathway involved in spinal cord motor neuron cell fate specification; smoothened signalling pathway involved in spinal cord motor neuron cell fate specification
Parent terms: is a smoothened signaling pathway involved in ventral spinal cord patterning; part of spinal cord motor neuron cell fate specification
